# methyltransferase activity

Organism: Homo sapiens
Source: Harmonizome dataset GO Molecular Function Annotations 2025
Set type: molecular function
Association: gene-molecular function associations from curated gene annotations
Measurement: association by literature curation

Catalysis of the transfer of a methyl group to an acceptor molecule. (Gene Ontology, GO_0008168)

Genes (42):
- METTL4 (methyltransferase 4, N6-adenosine)
- TRMT2A (tRNA methyltransferase 2A)
- INMT (indolethylamine N-methyltransferase)
- TMT1A (thiol methyltransferase 1A)
- RRP8 (ribosomal RNA processing 8)
- EEF1AKMT2 (EEF1A lysine methyltransferase 2)
- COMT (catechol-O-methyltransferase)
- EEF1AKMT1 (EEF1A lysine methyltransferase 1)
- CARNMT1 (carnosine N-methyltransferase 1)
- SUV39H1 (SUV39H1 histone lysine methyltransferase)
- TMT1B (thiol methyltransferase 1B)
- METTL17 (methyltransferase like 17)
- METTL3 (methyltransferase 3, N6-adenosine-methyltransferase complex catalytic subunit)
- MEPCE (methylphosphate capping enzyme)
- HEMK1 (HemK methyltransferase 1, mitochondrial release factors N(5)-glutamine)
- ASMT (acetylserotonin O-methyltransferase)
- BCDIN3D (BCDIN3 domain containing RNA methyltransferase)
- DNMT1 (DNA methyltransferase 1)
- DCPH1 (damage control phosphatase 1)
- PRMT7 (protein arginine methyltransferase 7)
- LIN9 (lin-9 DREAM MuvB core complex component)
- EEF1AKMT4 (EEF1A lysine methyltransferase 4)
- DNMT3B (DNA methyltransferase 3 beta)
- COQ3 (coenzyme Q3, methyltransferase)
- HEMK2 (HemK methyltransferase 2, ETF1 glutamine and histone H4 lysine)
- PRMT8 (protein arginine methyltransferase 8)
- HENMT1 (HEN methyltransferase 1)
- MGMT (O-6-methylguanine-DNA methyltransferase)
- NSUN4 (NOP2/Sun RNA methyltransferase 4)
- TRMT11 (tRNA methyltransferase 11)
- LCMT1 (leucine carboxyl methyltransferase 1)
- BUD23 (BUD23 rRNA methyltransferase and ribosome maturation factor)
- EHMT1 (euchromatic histone lysine methyltransferase 1)
- PRMT3 (protein arginine methyltransferase 3)
- PRMT1 (protein arginine methyltransferase 1)
- EEF1AKMT3 (EEF1A lysine methyltransferase 3)
- NDUFAF7 (NADH:ubiquinone oxidoreductase complex assembly factor 7)
- NSUN3 (NOP2/Sun RNA methyltransferase 3)
- COMTD1 (catechol-O-methyltransferase domain containing 1)
- PCMTD1 (protein-L-isoaspartate (D-aspartate) O-methyltransferase domain containing 1)
- PRMT5 (protein arginine methyltransferase 5)
- GAMT (guanidinoacetate N-methyltransferase)

Link: http://amigo.geneontology.org/amigo/term/GO:0008168
